beta-endorphin binding
Rattus norvegicus, Gene Ontology annotations

Binding to beta-endorphin, a peptide generated by the cleavage of pro-opiomelanocortin.

Identifier: GO:0031626
Parent terms: is a binding
Aspect: molecular function
Evidence codes: IMP mutant phenotype

Genes annotated directly (1):
- Ide (insulin degrading enzyme): enables, IMP PMID:15749695
